# genitalia development

Organism: Homo sapiens
Source: Harmonizome dataset GO Biological Process Annotations 2023
Set type: biological process
Association: gene-biological process associations from curated gene annotations
Measurement: association by literature curation

The process whose specific outcome is the progression of the genitalia over time, from its formation to the mature structure. (Gene Ontology, GO_0048806)

Genes (15):
CHD7, DCANP1, DNAJC19, FOXF2, HSD17B3, LHCGR, NEUROG1, PKD1, PTPN11, SHH, STRA6, TBX3, TIFAB, WNT5A, WT1

Link: http://amigo.geneontology.org/amigo/term/GO_0048806
